# Pyrogastrone BOSS

Organism: Homo sapiens
Source: Enrichr library DSigDB
Set type: genes related to a drug: targets, kinase assay hits, perturbation signatures and literature links
Resource: http://tanlab.ucdenver.edu/DSigDB/DSigDBv1.0/

Genes (30):
GJA1, ACKR5, NR3C1, GJA5, PANX3, IL13, PANX1, ATP8A2, NR3C2, PLCB4, PANX2, CSF3, OPTN, KIF22, KNG1, P2RY2, IL10, INS, SLC25A20, SLC6A3, TNF, BTG3, WDTC1, IL6, GJD2,
LEP, HSD11B2, GFAP, NFE2L2, ABCB1
